B Cell Lymphoid Tissue Human
Homo sapiens, Enrichr library CellMarker 2024

Set type: marker genes of a cell type
Resource: http://bio-bigdata.hrbmu.edu.cn/CellMarker/

Genes (9):
BCL6, CD19, CD40, CD74, CD80, CD86, MME, MS4A1, PAX5
